# fungal-type vacuole lumen

Organism: Aspergillus nidulans FGSC A4
Source: Gene Ontology annotations
Aspect: cellular component
Evidence codes: IBA biological aspect of ancestor; IDA direct assay; IEA electronic annotation; TAS traceable author statement

The volume enclosed within the vacuolar membrane of a vacuole, the shape of which correlates with cell cycle phase. An example of this structure is found in Saccharomyces cerevisiae.

Genes annotated directly (6):
- AN5812: is active in, IEA
- ANIA_06118 (dicarboxylic amino acid permease agtA): located in, IDA PMID:21226815; IDA PMID:22135362
- ANIA_10986 (M20 family metallopeptidase): is active in, IBA
- cps1 (Gly-Xaa carboxypeptidase): is active in, IBA
- cpyA: located in, TAS PMID:21333188; IEA
- npc2: located in, IEA

Shown not to apply (1):
- digA (tethering complex subunit PEP3): located in, IDA PMID:11810240

Identifier: GO:0000328
Synonyms: lumen of vacuole with cell cycle-correlated morphology
Parent terms: is a vacuolar lumen; part of fungal-type vacuole
